# RP3-477O4.16

Organism: Homo sapiens
Source: miEAA, NPInter mature

microRNAs (11):
- hsa-miR-130a-3p
- hsa-miR-23c
- hsa-miR-582-3p
- hsa-miR-186-3p
- hsa-miR-142-3p
- hsa-miR-758-3p
- hsa-miR-23a-3p
- hsa-miR-382-5p
- hsa-miR-23b-3p
- hsa-miR-542-3p
- hsa-miR-5590-3p
